# pattern recognition receptor activity

Organism: Caenorhabditis elegans
Source: Gene Ontology annotations
Aspect: molecular function
Evidence codes: IBA biological aspect of ancestor

Combining with a pathogen-associated molecular pattern (PAMP), a structure conserved among microbial species to initiate an innate immune response.

Genes annotated directly: enables, IBA (19):
- clec-150 (C-type lectin domain-containing protein)
- clec-204 (C-type lectin domain-containing protein)
- clec-87 (C-type lectin domain-containing protein 87)
- F52E1.2 (C-type lectin domain-containing protein)
- Y38H6C.8 (C-type lectin domain-containing protein)
- clec-202 (C-type lectin domain-containing protein)
- clec-45 (C-type lectin domain-containing protein)
- clec-88 (C-type lectin domain-containing protein;C-type lectin domain-containing protein 88)
- clec-47 (C-type lectin domain-containing protein)
- clec-1 (C-type lectin domain-containing protein)
- clec-266 (C-type lectin domain-containing protein)
- clec-86 (C-type lectin domain-containing protein)
- clec-199 (C-type lectin domain-containing protein)
- clec-91 (C-type lectin domain-containing protein 91)
- clec-224 (C-type lectin domain-containing protein)
- clec-184 (C-type lectin domain-containing protein)
- clec-219 (C-type lectin domain-containing protein)
- clec-149 (C-type lectin domain-containing protein)
- clec-196 (C-type lectin domain-containing protein)

Identifier: GO:0038187
Synonyms: PRR; PRR activity
Parent terms: is a signaling receptor activity
